Gene list: Atrazine
Species: Homo sapiens
Database: Harmonizome dataset CTD Gene-Chemical Interactions
Description: A diamino-1,3,5-triazine that is 1,3,5-triazine-2,4-diamine substituted by a chloro group at position 6 while one of hydrogens of each amino group is replaced respectively by an ethyl and a propan-2-yl group. (Chemical Entities of Biological Interest Ontology, CHEBI_15930)
Link: http://ctdbase.org/detail.go?type=chem&acc=D001280
Set type: chemical
Association: gene-chemical associations by manual literature curation
Measurement: association by literature curation

Genes (53):
ADRA2A, AKT1, ALB, BAX, BCL2, BCL2L1, CASP3, CAT, CD69, CGA, CGB3, CYP11A1, CYP17A1, CYP19A1, CYP1A1, CYP1A2, CYP2B6, CYP2C19, CYP3A4, DBH, DRD2, ESR1, FSHB, GHRHR, GNRH1,
GSR, GSTP1, HSD3B1, IFNG, IL2RA, IL5, IRS1, LDLR, LHB, LRP1, MAPK1, MAPK3, MB, NR5A1, NR5A2, PDE4A, PGR, POMC, PRL, PTK2, RELA, SCARB1, SGK1, SHBG, STAR,
TH, TNF, TP53
